Gene list: sterile F1 WBPhenotype:0001036
Species: Caenorhabditis elegans
Database: WormEnrichr library Phenotypes WormBase 2018
Set type: genes associated with a phenotype

Genes (67):
- rsp-5 (putative splicing factor, arginine/serine-rich 5)
- csn-5 (COP9 signalosome complex subunit 5)
- kdin-1 (KAP NTPase domain-containing protein)
- gld-3 (Defective in germ line development protein 3)
- fog-1 (RRM domain-containing protein)
- cdc-48.3 (ATPase family protein 2 homolog)
- rpn-10 (26S proteasome non-ATPase regulatory subunit 4)
- F58G1.2 (C2H2-type domain-containing protein)
- F37A4.6 (uncharacterized protein)
- T22H9.1 (rRNA biogenesis protein RRP36)
- sqd-1 (RRM domain-containing protein)
- isw-1 (Chromatin-remodeling complex ATPase chain isw-1)
- orc-4 (ORC (Origin Recognition Complex) subunit)
- F19B6.1 (Phosphoribosyltransferase domain-containing protein;Uridine kinase)
- ddx-10 (ATP-dependent RNA helicase;ATP-dependent rRNA helicase SPB4-like C-terminal extension domain-containing protein)
- rsp-1 (putative splicing factor, arginine/serine-rich 1)
- hrpu-1 (B30.2/SPRY domain-containing protein)
- mes-3 (Polycomb protein mes-3)
- mct-6 (Major facilitator superfamily (MFS) profile domain-containing protein)
- gck-1 (Germinal center kinase 1;non-specific serine/threonine protein kinase)
- rpl-29 (60S ribosomal protein L29)
- E02D9.1 (K Homology domain-containing protein)
- M01F1.4 (Transmembrane protein 245)
- mes-2 (Histone-lysine N-methyltransferase mes-2)
- slc-25A32 (Mitochondrial folate transporter/carrier)
- ell-1 (OCEL domain-containing protein)
- Y77E11A.7 (Dynein heavy chain;Dynein heavy chain 1, axonemal;PHD finger protein 10;SET domain-containing protein)
- nhr-25 (Nuclear hormone receptor family member nhr-25)
- srx-45 (Serpentine receptor class X 45)
- Y48G1C.8 (DUF7747 domain-containing protein)
- meg-1 (Protein meg-1)
- mes-1 (Protein mes-1)
- hmg-3 (FACT complex subunit ssrp1-B)
- E02H1.1 (putative dimethyladenosine transferase)
- mrpl-9 (Large ribosomal subunit protein bL9m)
- eif-2Bdelta (Translation initiation factor eIF2B subunit delta)
- lin-14 (Protein lin-14)
- nhr-114 (Nuclear hormone receptor 114)
- chch-3 (MICOS complex subunit MIC19)
- ufd-2 (Ubiquitin conjugation factor E4 ufd-2)
- rsp-6 (putative splicing factor, arginine/serine-rich 6)
- kgb-1 (GLH-binding kinase 1)
- lin-13 (Zinc finger protein lin-13)
- mes-4 (Histone-lysine N-methyltransferase mes-4)
- dcaf-1 (DDB1- and CUL4-associated factor homolog 1)
- lin-38 (C2H2-type domain-containing protein)
- Y41D4B.11 (DUF1014-domain-containing protein)
- C15H9.4 (Transmembrane and coiled-coil domains protein 2)
- glh-1 (ATP-dependent RNA helicase glh-1)
- figl-1 (AAA domain-containing protein;Fidgetin-like protein 1;Spastin/Vps4 C-terminal domain-containing protein)
- orc-1 (Origin recognition complex subunit 1)
- gld-1 (Female germline-specific tumor suppressor gld-1)
- exos-9 (Exosome complex component RRP45)
- spk-1 (Serine/threonine-protein kinase spk-1)
- mdf-2 (HORMA domain-containing protein;Mitotic spindle assembly checkpoint protein MAD2A)
- iff-1 (Eukaryotic translation initiation factor 5A;Eukaryotic translation initiation factor 5A-1;Translation elongation factor IF5A C-terminal domain-containing protein)
- rsp-2 (putative splicing factor, arginine/serine-rich 2)
- mdf-1 (uncharacterized protein)
- ubl-5 (Ubiquitin-like protein 5)
- akap-1 (KH domain-containing protein akap-1;Tudor domain-containing protein)
- ksr-2 (Kinase suppressor of Ras B)
- Y39A1A.18 (BHLH domain-containing protein)
- mttu-1 (putative mitochondrial tRNA-specific 2-thiouridylase 1)
- rpa-2 (Replication protein A C-terminal domain-containing protein)
- idhg-1 (Isocitrate dehydrogenase)
- par-5 (14-3-3 domain-containing protein;14-3-3-like protein 1)
- ndk-1 (Nucleoside diphosphate kinase)
